Organism: Drosophila melanogaster
Source: Gene Ontology annotations
Aspect: biological process
Evidence codes: IBA biological aspect of ancestor; IEA electronic annotation; IMP mutant phenotype

Genes annotated directly (3):
- slgA (sluggish A): involved in, IMP PMID:8096642; IEA; IBA
- P5CDh1 (delta-1-Pyrroline-5-carboxylate dehydrogenase 1): involved in, IMP PMID:21168532; IEA; IBA
- P5CDh2 (delta-1-Pyrroline-5-carboxylate dehydrogenase 2): involved in, IBA

GO term: L-proline catabolic process
The chemical reactions and pathways resulting in the breakdown of L-proline.
Identifier: GO:0006562
Synonyms: proline breakdown; proline catabolism; proline degradation
Parent terms: is a L-proline metabolic process; is a amino acid catabolic process; is a proteinogenic amino acid catabolic process
